rhizomelic chondrodysplasia punctata type 3
Mus musculus, Rat Genome Database disease ontology annotations

A rhizomelic chondrodysplasia punctata that has material basis in autosomal recessive inheritance of homozygous or compound heterozygous mutation in the AGPS gene on chromosome 2q31.2.

Identifier: DOID:0110853
Synonyms: AGPS deficiency; AGPS-RELATED CONDITION; alkyldihydroxyacetonephosphate synthase deficiency; alkylglycerone-phosphate synthase deficiency; RCDP3
Parent terms: is a rhizomelic chondrodysplasia punctata
Evidence codes: IAGP association of genotype and phenotype; ISO sequence orthology

Genes annotated directly (1):
- Agps (alkylglycerone phosphate synthase): IAGP from MouseDO; ISO from CTD; ISO from OMIM; 1 more
